CHRNA10 (Homo sapiens): relations recorded in curated interaction databases

CHRNA10 interacts with ANO6 (BioGRID) [PMID 33961781]; DNAJC18 (BioGRID) [PMID 33961781]; DPY19L4 (BioGRID) [PMID 33961781]; IRF2BP2 (BioGRID) [PMID 33961781]; MOSPD2 (BioGRID) [PMID 33961781]; PIGU (BioGRID) [PMID 33961781]; SIDT2 (BioGRID) [PMID 33961781]; SYVN1 (BioGRID) [PMID 33961781].
CHRNA10 is in a complex with CHRNA9 (CORUM) [PMID 11752216].